Set: ZFP2 human tf ARCHS4 coexpression
Species: Homo sapiens
Database: Enrichr library ARCHS4 TFs Coexp
Set type: genes whose expression correlates most with the named gene across public RNA-seq samples
Resource: http://amp.pharm.mssm.edu/archs4

Genes (299):
AC156455.2 RIMS2 TMEM116 GABARAPL2 CTF1 ANKRD36B ZFR2 ELP4 ATOSA TEX29 PRKAG1 IZUMO2 MTMR9 PPP2R3C SCRG1 AL049829.1 DMRT1 DAZL FBXL3 MACIR LSM11 FAM78B GPR82 OSGEPL1 PHF20
RP11-386I23.1 VMA21 AC016549.1 HSFX2 RP11-74M13.4 TSHZ3 ZNF177 AL513412.1 ABRAXAS1 CAMTA1 TMEM178B ZNF716 ZNF260 PIWIL2 SLC35A5 RP11-126O22.1 NPAP1P3 RP11-687F6.4 MRPS31P5 ZNF271P PCDHGB4 LRRC37A7P NDUFAF6 THAP2 ZNF891
HORMAD1 DESI2 PEX13 DNER TCEANC PCBD2 AC013470.8 WDR73 MBLAC2 SKP1 FXYD6 ORC3 RP11-120B7.1 SLC10A4 ATP1A4 CCDC66 KRT17P7 RP11-111M22.2 PYROXD1 PKD1L2 GDPD4 PATE2 CASP16P ARX ZNF470
ZNF577 IGHVII-44-2D TRIM2 USP9Y DCDC1 SYCP3 PTBP2 DYNAP ITPRID1 ZNF675 POPDC3 HYAL4 IRGQ REDIC1 GET1 MRPL3P1 FNBP1L CDKAL1 CRB1 BX255923.2 FRRS1L ZNF737 FEZ1 USP11 OR7D2
HSF2 RP3-391O22.1 AC011530.4 PCSK2 OFCC1 SLCO5A1 LRRC8D ST8SIA2 NREP RP11-515E23.1 MAGEL2 MKRN9P MYADML SRP9 ZNF702P ITGB1BP1 CNOT4 ZNF564 SRR ELOCP31 AC073657.1 ZNF660 HINFP CEP135 SOX11
TOX4 SMN2 DAAM1 CH17-60O17.11 HSPE1P5 ZNF415 ARSF PHIP H3-3B ZNF599 CEP170P1 POU6F1 GAS2L3 BLOC1S2 PAIP1 APBB2 ZNF799 POTEB3 SEPTIN7 PFN2 LRRC49 ETNK1 MARCKS FBXO42 MORF4L1
RP4-657E11.10 PCDHA12 ZNF195 WDR83 SAXO5 RHOJ POU3F3 TMED4 RUFY3 METTL6 NDUFAF4P4 ZNF773 RP11-1415C14.3 AC010287.1 CTB-50E14.5 GTF2H2C_2 RP13-198D9.4 KB-1980E6.2 CTD-2192J16.17 FBXO36 RBMY2FP ZBED5 DAOA KIF21A HSPD1P8
RP11-262M14.2 NPM1P12 ZNF835 TMEM213 ZNF33A THAP5 ERCC8 ZNF343 GTF2IRD2 NTN5 RPL21P135 CNTNAP3P2 PIF1 PRSS45P PCBP3 NKRF PRELID1P3 BBOX1 AC013470.6 SNCAIP RMI1 RPS17P1 IFT74 POU6F2 DUXAP7
NCOA5 LUZP4 GPR137C PCGF7P ARHGAP12 STK31 FABP7 ZNF501 CATSPERQ BLTP3B RP11-270M14.1 SCN11A ZC2HC1A CTBP2P8 FOXG1 SORCS1 DPYSL2 FAM241B VAMP7 PCDHA10 JAKMIP2 RP11-492M23.2 SPAST TAS2R10 KIAA0586
TIA1 ASB18 PUS3 DCAF4L2 ASB8 TOX3 RP11-3K24.3 RP11-576C12.1 ATP6V1G1P7 ZNF99 PGAP1 SFT2D3 WSB1 RP11-99A14.1 SYN3 DCAF4L1 ZNF695 FZD3 XPA NKIRAS1 GSTA4 RNF2 GAREM2 ZNF200 RABL2A
SPATA7 RP11-548K12.1 FAM221A GPATCH2 PDZRN3 UBE2B CABP4 GLIPR1L2 AKR1B10P2 CH17-39B16.1 RPS20P24 MAGED4B DBIL5P STAU2 DCP1A ZNF404 ZNF669 ZC4H2 KIFAP3 ZNF10 RP11-578F21.1 MATR3 FRMD7 RNF17 ZNF627
AC008914.1 N4BP2L2 ZC3H8 SP9 RP11-367O10.1 XPNPEP3 SNTG1 PACRG TPH1 ZNF781 ZNF285 MRLN RIOK2 GTPBP10 NCAN RP11-113D6.10 TLE6 NDUFS2 FBXO33 CTD-2021K4.1 FAM219B C1GALT1C1 AKTIP TMEM170A
